# negative regulation of type B pancreatic cell apoptotic process

Organism: Xenopus tropicalis
Source: Gene Ontology annotations
Aspect: biological process
Evidence codes: IEA electronic annotation

Any process that stops, prevents or reduces the frequency, rate or extent of type B pancreatic cell apoptotic process.

Genes annotated directly (1):
- wfs1 (Wolfram syndrome 1 (wolframin)): acts upstream of or within, IEA

Identifier: GO:2000675
Synonyms: negative regulation of pancreatic B cell apoptosis; negative regulation of pancreatic beta cell apoptosis
Parent terms: is a negative regulation of epithelial cell apoptotic process; is a regulation of type B pancreatic cell apoptotic process
Regulates: negatively regulates type B pancreatic cell apoptotic process
